follicle-stimulating hormone signaling pathway (GO:0042699)
Rattus norvegicus, miEAA, GO Annotations indirect mature

microRNAs (2):
rno-miR-21-3p rno-miR-433-3p
